IgM immunoglobulin complex
Danio rerio, Gene Ontology annotations

A protein complex composed of two identical immunoglobulin heavy chains of the IgM isotype and two identical immunoglobulin light chains, held together by disulfide bonds, and in its circulating form complexed with J chain in polymeric forms. An IgM immunoglobulin complex may be embedded in the plasma membrane or present in the extracellular space, in mucosal areas or other tissues, or circulating in the blood or lymph.

Identifier: GO:0071753
Parent terms: is a immunoglobulin complex
Aspect: cellular component
Evidence codes: IDA direct assay

Genes annotated directly (2):
- cd83 (CD83 molecule): part of, IDA PMID:24532580
- cd86 (CD86 molecule): part of, IDA PMID:24532580
